Factor: BANF1 (barrier to autointegration nuclear assembly factor 1)
Species: Homo sapiens
Database: ChIP-Atlas target genes
Method: ChIP-seq peaks within 1 kb of the transcription start site, averaged over public experiments; at most 1,000 genes are listed

Genes ranked by mean peak score (1000):
MTRNR2L8 PXMP2 POLE MTRNR2L2 NUF2 FZD1 CASC3 KMT2A JARID2 SRSF7 NDUFS7 MTF2 RNF121 LOC100133315 DCP1A NSFL1C WWOX BMF PEX3 ADAT2 UBE2I TSN COL1A1 VDAC2 CCDC106
FRA10AC1 SUDS3 SSBP1 GBA1 DCAF10 CACTIN PAXBP1 E2F4 RBBP5 MRPS5 H3-3B INTS12 GSTCD STAT6 GOSR2 SYT7 MED23 FUS LDHA AURKAIP1 USP30 PSMG2 CEP76 ATXN7L2 NUP85
VTI1B GTF2H4 STX18 SUPT7L SLC4A1AP SF3A3 TSNAX CALM1 TCF3 EIF2D NCBP3 MRTO4 EMC1 RWDD1 RPS7 KANSL3 DSTYK DMAP1 GTF2H2C_2 GTF2H2C ALG10B POLR2J3 LYRM4 FARS2 ITGB3BP
EFCAB7 ZNF165 ZER1 POLG IPO4 NSA2 GFM2 RPL3 INO80B RPS12 RNF187 RAD54L2 ZBTB37 GEMIN7 ZBTB4 POLR2A MTRFR PRDX1 ZNF576 IRGQ CTNNB1 BRF2 CCDC59 DPY19L4 SLX9
ZNFX1 REXO4 NFKBIZ SRSF3 RPLP1 STX16 FTL FOS ZC3H6 SNAP47 JMJD4 TMEM242 WDR74 POLR3D UTP3 EEF1A1 IPO13 PAFAH2 SPPL2A NBPF1 ARID3A ZNF76 TIGD5 EEF1D NXF1
NME1-NME2 NME1 NOTCH2NLC RSRP1 ACTR10 LRP6 TUBA1B BAZ2A SLC39A10 SEC16B EFTUD2 DNAAF19 NDUFA10 UBE3B COMMD1 CCT4 PPP5D1P CCDC88A CALM3 GTF2H2 TRIP4 TATDN3 NSL1 MTBP MRPL13
ATP5MJ RPL12 LRSAM1 COX16 ZNF219 PPP6R1 MRPS31 CDC73 DRAP1 C11orf68 HADHB HADHA MRPL44 PAXIP1 IFTAP POLR3F DZANK1 WDR24 CCNI TOP3B MRPL21 IGHMBP2 DNAJC25-GNG10 DNAJC25 ATR
LRRC59 PARK7 COMMD2 JUNB PCBP2 TTC4 PRRG2 POR NOSIP RPS20 PSMD1 DRG2 EIF4A3 ZFAND5 MFSD12 NDUFB3 HYCC2 SEC13 INTS6 ZNF48 ZNF335 USPL1 POLR2C HMGB1 BTG1
HNRNPA2B1 HNRNPA1L2 CBX3 MAD1L1 ALKBH3 CALM2 ASH1L MRPL1 LSG1 KCNAB2 COPS4 SRSF2 MFSD11 TSEN15 MCOLN1 REXO1 JPT1 RINT1 SQSTM1 ZBTB45 DCTN1 PDAP1 BUD31 SNX15 SLC44A1
KCTD9 CDCA2 STAM2 GLUL TOB1 CDCA7L AAR2 LRCH4 FBXO24 NDUFAF1 RARS1 NOL11 RPLP0 ARL14EP ZCWPW1 SLC39A3 MEPCE EIF4ENIF1 HNRNPH1 DDX1 MAT2A PES1 NUP54 NUP107 TPM2
NOL8 GTF3C3 CENPP CEBPB BMS1 RPL10A SPRING1 RNFT2 TRAF7 RPS2 ITGB1BP1 CPSF3 NAGK SLC24A1 INTS14 YY1AP1 NOTCH2NLA DAP3 TBC1D19 SAR1B IMPDH2 PRPF18 VAMP1 PIH1D2 NKAPD1
RPS29 EIF1 WDR11 SLC33A1 SLC35A3 CSTF2T ATG101 WDR36 HSP90AB1 LRR1 KDSR HEXIM1 EXOC2 RFX3 MAPKAPK5 ZNF3 PEMT MKRN2 MAPK1IP1L FOXJ3 TMEM101 RTTN HSPA1B DGAT1 FAM133B
MRPS23 HDAC4 STAT3 CSTPP1 RABGGTB MLST8 SPTAN1 USP1 GOLGA3 LOC100289561 COPS7B VPS36 TACO1 FAM53C CDC25C MRPL39 TAF15 GADD45B ZNF609 IQCH AAGAB RNF6 SRSF6 MRPL38 ZNF383
NMNAT1 MRPS18C MRPL3 LZIC HELQ ZNF212 ULK4 TUBA1C ANKRD13A ID2 IER5L SPATC1L BRWD1 GALK2 COPS2 ARL4D TARDBP PPIP5K2 NDUFAF3 MKRN3 GIN1 DALRD3 TRAF6 SLC35B1 RPL5
RAG1 RABL2A ING1 CCNG2 ANAPC5 FAM43A NECAP2 INTS10 RHBDD3 EWSR1 NABP1 MYO9B ID1 HAUS8 MRPL48 PTDSS1 NOTCH2 MTERF3 MRPL16 R3HCC1 HNRNPAB FAM227B DTWD1 DNAJB12 CYCS
ARMH3 MRPS7 GGA3 H4C3 DHX8 AKAP1 NDUFAB1 H2AX ITFG2 GTF2B RTEL1 NME6 DPP8 CRBN MICU2 EIF1AD BANF1 AGK ZNF248 POLR2J GORASP2 STX6 BLCAP RPL28 PSMF1
TSC1 GFI1B CSRNP2 B4GALT5 RPN2 PSIP1 MROH8 DENR H4C12 BNIP1 COL1A2 UAP1 SLC39A13 UBC PRPSAP1 ARL8B SNRPB POLR2J2 MYL12B COPS8 CCNL1 CAPNS1 ZBTB40 TAF9 RRP15
RAD17 OPA1 AK6 ZFP36L1 TSKU TRUB2 MAF1 COQ4 ZSCAN12 UBA2 NDUFS3 KBTBD4 CENPN LUC7L H4C11 ADPRS PSAP YARS1 SELENOH S100PBP RBL1 MAK16 H2AC19 H2AC18 ZCCHC4
SRSF11 LRRC40 AMN1 TMA16 LRRC37A3 INTS5 TPK1 PSMD6 EIF4A2 TM9SF1 TSLIG3B MTRES1 OAZ1 NR1H3 ACP2 TNPO3 PRKRA PJVK USP15 RPS3A THBS1 TMEM41A TMEM222 THEM4 RABL2B
CITED2 WSB1 VPS72 TMEM170A SUPV3L1 RPL17-C18orf32 RPL17 CAPS2 AP3S2 TUBB2A MAPK8IP3 KRR1 ZNF148 FAM149B1 ECD ATF7-NPFF ATF7 FAM228B UBB MED4 DDX18 OGDH CNEP1R1 TEFM NPM1
RPL41 CALR RNF135 GOSR1 CCAR2 UFSP2 PLEKHM3 IFRD1 SMAD5 RPL21 OGA NOL7 TMED1 HDAC2 ZSCAN30 PCTP E2F6 FBXO33 ALG5 RBM45 PPP1R3C HEATR5A RFXANK BORCS8 RHOT2
RBM25 MRPS18B SGF29 RPP14 HUS1 HTD2 RPS6KB2 PCNX4 LZTR1 AKIRIN1 EIF2B3 AP3S1 RPL13A PITRM1 NOTCH2NLB EEF1AKMT2 TRDMT1 TAS1R1 NOL9 H4C15 H4C14 SSBP2 ZNF408 SDCBP SDC4
BTBD10 ARHGAP1 PPIA PCID2 NOP16 NDST2 HIGD2A CUL4A FSCN1 IER5 TTC8 TOR1AIP1 PIK3R3 SELENOF RPL37 RAB11A HS2ST1 CHMP7 VPS13D RPL15 POLE4 NKIRAS1 ICE1 FLCN TRA2B
SF3B6 EEF2 AFF1 VCL PLK2 MRPL40 HIRA UBE2B HASPIN GTF3C5 EEF1AKMT4-ECE2 EEF1AKMT4 CDKL3 ALG3 RNF19B NDUFB1 NBN CPSF2 ARL6IP1 C19orf48P NDUFC2-KCTD14 NDUFC2 INO80C FN1 EIF2S1
ATP6V1D RPS27A GOLGA5 FER CLHC1 SMC2 RPL29 B2M NVL H1-4 BBS1 WBP2 RPL22 CD248 UPF2 PSMD3 LOC101928764 FBXW2 DYNLL1 SPRYD7 SAP18 R3HDM2 CENPS-CORT CENPS TOB2
SNRPD1 EIF4G2 TIMP3 SLC1A5 MRPS15 FAM120B STAM BTBD1 TMSB10 SURF6 GNB2 HERPUD1 RAB18 PTCD1 CPSF4 ZNF425 ZNF398 RELA DPH7 AP1G1 TUBB4B SECISBP2L PKIA PHLDA1 ZRANB2
SAMD4B HEXIM2 EIF3G HAPSTR1 UQCC6 PYURF PNO1 PIGY HERC3 BIRC2 TMEM260 PAK1IP1 C6orf52 SLC35E2A RAF1 NPRL3 MIA2 MARCHF7 ORC5 AARS2 SRI CMTR1 RPS6 VPS13B RPAP2
GLMN KLHL20 CNOT6 STOML2 PMS2 PMS1 ORMDL1 ATAD2B ATAD2 AIMP2 TBC1D13 RNF14 EED ACTR3 MITD1 CIAO3 WDR70 SOD2 SMARCD2 BRD2 WASHC4 UGP2 HSPA9 FRAT1 ZMPSTE24
GPAM NAE1 RNPS1 METTL9 GSTP1 COPB1 CCNC NUP133 KLHL12 NOC4L DDX51 BIRC6 ARHGEF12 ZDHHC6 VTI1A TOX4 RPS26 RAB2B HMGCL CRKL LRPPRC BUD13 RABIF FAM3C CPPED1
SUGCT SNX5 RASA1 PRKCI NET1 MPLKIP MGME1 TTPAL ISCA1 FBXO34 B4GALT1 BRD3OS YJU2 AFF4 TSPAN4 TNPO1 TIMM22 RPL7A POLR2L MED22 ADIPOR2 TAF1B NUP205 AP3M1 ADK
HEMK1 GTPBP10 BZW2 ANKMY2 DUS1L CHD8 ZNF286A PIGL PARL MOB4 CDK5RAP1 ADPGK TAF3 SNX19 INO80 TUT1 STRAP MSANTD2 EHD1 RXYLT1 FANCI CYP20A1 ZNF23 NPAS4 DPH5
SMG8 GPR137 ATG16L1 NDRG1 FBXO22 SRCAP LOC730183 G3BP1 EIF3E DDIT4 BOD1L1 RPS27 RPL38 DOHH DNAJA1 APTX RPL22L1 MRPS2 PIERCE1 C21orf91 TMED9 MRPS33 SMG7 SEC22B KANSL2
XTBD1 PSMD8 C17orf75 NELFA CIPC SPNS1 PET117 KAT14 SCAND1 EIF4A1 USP35 MMAA KCTD21 ETFDH C4orf46 TOMM22 SNAP29 PI4KA NUBP1 EXOSC5 BCKDHA POLDIP3 H1-10 TSACC RNF166
CTU2 CCT3 PFN4 PPP2CB NUFIP2 MYLIP LGMN CUL5 CTR9 ATG10 ADAMTS1 UMPS TMEM248 LARS2 ZNF668 ZNF646 SDHAF3 RBSN OGFOD2 KRAS DENND6B ATRN ACBD4 RBM34 LUC7L2
RWDD3 OAZ3 MRPL9 HSPA5 ELP3 DPP9 ZNG1F ZNG1E ZNG1C RPS15 MSL2 FRG1 SREK1IP1 MIEN1 DTWD2 CWC27 CCDC97 ARL15 THG1L SFPQ PRMT3 ITGAV FEM1A FAABTP SYVN1
RUVBL1 KIF5B GGCX CZIB RSL1D1 PSMD12 TRA2A RPS27L RBKS PRMT9 PRDX3 ERRFI1 BABAM2 ATXN2L ZNF621 HINT3 FEM1C E4F1 ZNF770 OSGEP DYNC2I1 APEX1 UGGT1 DPH6 CLTC
ZNF696 TSFM SLC38A2 SECISBP2 GCLM ERN1 EIF3C SPCS1 RPIA PTPN2 GLT8D1 DDA1 TRNAU1AP SNRPB2 FDXR ZNF461 PRKAB2 P4HA1 NPHP1 FCHO2 DCBLD2 CHD1L C6orf89 C5orf24 ANKAR
YWHAE UROS MTMR2 LMTK2 IQSEC3 BCCIP VASN SLTM RBM28 PROSER1 NHLRC3 LRP12 TRMO SMG5 POLR3G MBLAC2 ATP5F1B YLPM1 TFRC TOMM6 PSMD9 NKIRAS2 HPD ARID1A TRAPPC9
TRAP1 RBM6 NSUN4 LAMTOR5 API5 THAP6 PRRC2B MEF2A DCP1B UQCRC2 TSG101 SNRPD3 GUCD1 DNAJC24 DCDC1 CCDC7 TGFBR3 MRPS35 HSPE1-MOB4 HSPE1 HSPD1 ZNF787 TVP23B STAT1 RIF1
POLR3B PNN NUCLEOLIN HDHD2 GTF3C6 GLS COPS9 CDON ARMC8 ZNF250 IFT56 CCDC90B WDPCP SMIM8 MDH1 GPN1 CCDC121 USP40 TSSC4 RAB5IF POLR2E PNRC1 DDX46 CGGBP1 CAPRIN1
